Organism: Homo sapiens
Source: Harmonizome dataset PFOCR Pathway Figure Associations 2024
Set type: pathway
Association: protein-pathway associations extracted from figures in published literature
Measurement: association by literature curation

Genes (8):
- PDGFD (platelet derived growth factor D)
- CXCR4 (C-X-C motif chemokine receptor 4)
- HBEGF (heparin binding EGF like growth factor)
- HGF (hepatocyte growth factor)
- VEGFA (vascular endothelial growth factor A)
- EGFR (epidermal growth factor receptor)
- VEGFC (vascular endothelial growth factor C)
- STAT3 (signal transducer and activator of transcription 3)

Gene list: PMC10631767__F1
Interactions between CAFs and CCA cells (Pathway Figure Optical Character Recognition, )
Study: PMC10631767
Link: https://pfocr.wikipathways.org/figures/PMC10631767__F1.html
